Organism: Homo sapiens
Source: GTRD 20.06 (part 5 of 8)
Method: at least one ChIP-seq meta-cluster of the factor in the promoter, -1000 to +100 bp from the transcription start site

Bound genes, continued:
ENSG00000282697, ENSG00000282827, ENSG00000282836, ENSG00000282842, ENSG00000282855, ENSG00000282864, ENSG00000282865, ENSG00000282870, ENSG00000282885, ENSG00000282922, ENSG00000282943, ENSG00000282950, ENSG00000282988, ENSG00000282995, ENSG00000282996, ENSG00000283016, ENSG00000283023, ENSG00000283052, ENSG00000283057, ENSG00000283084, ENSG00000283123, ENSG00000283138, ENSG00000283142, ENSG00000283143, ENSG00000283149,
ENSG00000283155, ENSG00000283162, ENSG00000283179, ENSG00000283186, ENSG00000283187, ENSG00000283189, ENSG00000283196, ENSG00000283208, ENSG00000283214, ENSG00000283224, ENSG00000283245, ENSG00000283251, ENSG00000283265, ENSG00000283269, ENSG00000283270, ENSG00000283316, ENSG00000283332, ENSG00000283367, ENSG00000283369, ENSG00000283393, ENSG00000283402, ENSG00000283403, ENSG00000283411, ENSG00000283421, ENSG00000283445,
ENSG00000283452, ENSG00000283485, ENSG00000283495, ENSG00000283512, ENSG00000283549, ENSG00000283557, ENSG00000283577, ENSG00000283580, ENSG00000283587, ENSG00000283618, ENSG00000283619, ENSG00000283627, ENSG00000283635, ENSG00000283652, ENSG00000283657, ENSG00000283659, ENSG00000283663, ENSG00000283695, ENTHD1, ENTPD1-AS1, ENTPD3-AS1, ENTPD4, ENTPD5, ENTPD6, ENTPD7,
ENTR1, ENTREP1, ENTREP3, ENY2, EOGT, EOLA1, EOLA1-DT, EOLA2, EOLA2-DT, EOMES, EP300, EP400, EP400P1, EPAS1, EPB41, EPB41L2, EPB41L3, EPB41L4A, EPB41L4B, EPB41L5, EPB42, EPC1, EPC1-AS1, EPC2, EPCIP,
EPCIP-AS1, EPG5, EPHA1, EPHA10, EPHA2, EPHA3, EPHA4, EPHB1, EPHB2, EPHB3, EPHB4, EPHB6, EPM2A, EPM2A-DT, EPM2AIP1, EPN2, EPN2-AS1, EPOR, EPPIN, EPPIN-WFDC6, EPPK1, EPRS1, EPS15, EPS15-AS1, EPS15L1,
EPS8, EPS8L1, EPS8L2, EQTN, ERAL1, ERAP1, ERAP2, ERBB2, ERBB3, ERBIN, ERC1, ERC2, ERCC1, ERCC2, ERCC3, ERCC4, ERCC5, ERCC6L, ERCC6L2, ERCC6L2-AS1, ERCC8, ERF, ERFE, ERFL, ERG28,
ERGIC1, ERGIC2, ERGIC3, ERH, ERI2, ERICH3, ERICH3-AS1, ERLEC1, ERLIN1, ERMAP, ERMARD, ERMP1, ERN1, ERO1A, ERP27, ERP29, ERP44, ERRFI1, ERVFRD-1, ERVK3-1, ESCO1, ESCO2, ESF1, ESM1, ESPL1,
ESPN, ESPNL, ESR1, ESR2, ESRP1, ESRP2, ESRRA, ESRRG, ESYT1, ESYT2, ESYT3, ETAA1, ETF1, ETFA, ETFB, ETFBKMT, ETFDH, ETFRF1, ETFRF1P1, ETHE1, ETNK1, ETNK1-DT, ETNK2, ETNPPL, ETS1,
ETS2, ETV1, ETV3, ETV4, ETV5, ETV5-AS1, ETV6, EVA1A, EVA1A-AS, EVA1B, EVA1C, EVC, EVI2A, EVI5, EVI5L, EVL, EVPLL, EWSR1, EXD1, EXD2, EXD3, EXO1, EXO5, EXOC1, EXOC2,
EXOC3, EXOC3L4, EXOC4, EXOC5, EXOC6, EXOC6B, EXOC7, EXOG, EXOSC1, EXOSC10, EXOSC3, EXOSC4, EXOSC5, EXOSC6, EXOSC7, EXOSC8, EXOSC9, EXPH5, EXT1, EXT2, EXTL2, EXTL3, EYA1, EYA2-AS1, EYA3,
EYA4, EZH1, EZH2, EZR, EZR-AS1, F12, F13B, F3, F7, F8, FAABTP, FAAP100, FAAP20, FAAP24, FABP4, FABP5, FABP5P3, FABP5P5, FABP5P6, FABP7, FADS1, FADS2, FAF1, FAF1-AS1, FAF2,
FAH, FAHD1, FAHD2A, FAIM, FAM107B, FAM110A, FAM110B, FAM111A, FAM111A-DT, FAM111B, FAM114A1, FAM114A2, FAM117A, FAM117B, FAM120A, FAM120AOS, FAM120B, FAM120C, FAM124A, FAM131A, FAM131B-AS2, FAM133B, FAM133EP, FAM133GP, FAM135A,
FAM13A, FAM13B, FAM13C, FAM149A, FAM149B1, FAM149DP, FAM151B, FAM151B-DT, FAM153A, FAM153CP, FAM161A, FAM161B, FAM162A, FAM168A, FAM168B, FAM169A, FAM169BP, FAM171A1, FAM171B, FAM174A, FAM174A-DT, FAM174C, FAM184A, FAM186A, FAM186B,
FAM187A, FAM193A, FAM193B, FAM199X, FAM204A, FAM204CP, FAM20A, FAM20B, FAM20C, FAM216A, FAM217A, FAM219A, FAM219B, FAM21EP, FAM220A, FAM221B, FAM222A, FAM222A-AS1, FAM222B, FAM227A, FAM227B, FAM228B, FAM229B, FAM230I, FAM237B,
FAM24A, FAM24B, FAM25A, FAM3A, FAM3C, FAM43A, FAM50A, FAM53A, FAM53B, FAM76A, FAM76B, FAM81A, FAM81B, FAM86C2P, FAM86EP, FAM86FP, FAM86GP, FAM86HP, FAM89A, FAM89B, FAM91A1, FAM9B, FAN1, FANCA, FANCB,
FANCD2, FANCD2OS, FANCD2P2, FANCE, FANCG, FANCI, FANCM, FANK1, FANK1-AS1, FAP, FAR1, FAR2, FAR2P1, FARP1, FARP2, FARS2-AS1, FAS, FASN, FASTK, FASTKD1, FASTKD2, FASTKD3, FASTKD4, FASTKD5, FAT1,
FAT1P1, FAXC, FAXDC2, FBF1, FBH1, FBL, FBLIM1, FBN1, FBN1-DT, FBRS, FBRSL1, FBXL12, FBXL13, FBXL14, FBXL15, FBXL16, FBXL17, FBXL18, FBXL19, FBXL19-AS1, FBXL2, FBXL20, FBXL3, FBXL4, FBXL5,
FBXL6, FBXL8, FBXL9P, FBXO10, FBXO11, FBXO15, FBXO17, FBXO21, FBXO22, FBXO24, FBXO25, FBXO3, FBXO30, FBXO31, FBXO32, FBXO33, FBXO34, FBXO34-AS1, FBXO36, FBXO38, FBXO4, FBXO41, FBXO42, FBXO43, FBXO45,
FBXO48, FBXO5, FBXO7, FBXO8, FBXO9, FBXW10B, FBXW11, FBXW12, FBXW2, FBXW4, FBXW5, FBXW7, FBXW9, FCF1, FCF1P3, FCGR2A, FCGR3A, FCHO1, FCHO2, FCHSD1, FCHSD2, FCMR, FCRL1, FCRLA, FCRLB,
FCSK, FDFT1, FDPSP3, FDPSP6, FDX2, FDXR, FECH, FEM1B, FEM1C, FEN1, FER, FER1L6-AS1, FER1L6-AS2, FERMT1, FERMT2, FERMT3, FERP1, FERRY3, FES, FETUB, FEZ2, FFAR2, FGA, FGD2, FGD3,
FGD4, FGD5, FGD5-AS1, FGD6, FGF1, FGF12, FGF12-AS1, FGF14-IT1, FGF18, FGF22, FGF23, FGF5, FGF7, FGF8, FGF9, FGFBP2, FGFBP3, FGFR1OP2, FGFR2, FGFR3P4, FGFR3P6, FGFRL1, FGL2, FH, FHAD1,
FHIP1B, FHIP2A, FHL1, FHL1P1, FHL2, FHOD1, FICD, FIG4, FIGN, FIGNL1, FILIP1, FILIP1L, FIP1L1, FIRRE, FIRRM, FIS1, FITM2, FIZ1, FJX1, FKBP10, FKBP14, FKBP15, FKBP1A, FKBP2, FKBP3,
FKBP4, FKBP5, FKBP6, FKBP7, FKBP8, FKBP9, FKBP9P1, FKRP, FKTN, FKTN-AS1, FLACC1, FLCN, FLG-AS1, FLI1, FLII, FLJ12825, FLJ13224, FLJ33534, FLJ38576, FLJ42393, FLJ46284, FLNA, FLNB, FLNC, FLNC-AS1,
FLOT1, FLOT2, FLRT2, FLRT3, FLT1, FLT1P1, FLT3LG, FLT4, FLVCR1, FLVCR1-DT, FLVCR2, FLYWCH2, FMC1, FMC1-LUC7L2, FMN2, FMNL1, FMNL2, FMNL3, FMO1, FMO5, FMO9P, FMOD, FN1, FN3KRP, FNBP1,
FNBP1L, FNBP4, FNDC11, FNDC3A, FNDC3B, FNDC8, FNIP1, FNIP2, FNTA, FNTB, FOCAD, FOCAD-AS1, FOS, FOSB, FOSL1, FOSL2, FOSL2-AS1, FOXA1, FOXD1, FOXD4L4, FOXD4L5, FOXF2, FOXH1, FOXJ2, FOXJ3,
FOXK2, FOXM1, FOXN3, FOXN3-AS1, FOXO1, FOXO3, FOXO3B, FOXP1, FOXP1-AS1, FOXP2, FOXP4, FOXP4-AS1, FOXQ1, FOXRED1, FOXRED2, FOXS1, FP565171.1, FPGS, FPGT, FPGT-TNNI3K, FRA10AC1, FRAT1, FRAT2, FREM1, FREY1,
FRG1BP, FRG1CP, FRG1FP, FRG1HP, FRG1JP, FRG2KP, FRG2MP, FRMD3, FRMD4A, FRMD4B, FRMD5, FRMD6, FRMD6-AS1, FRMD8, FRMPD1, FRMPD2, FRRS1, FRS2, FRS3, FRY, FRYL, FSAF1, FSBP, FSCN1, FSD1,
FSIP1, FSIP2, FST, FSTL1, FSTL3, FSTL4, FSTL5, FTCDNL1, FTH1, FTH1P22, FTH1P25, FTL, FTLP8, FTMT, FTO, FTSJ3, FUBP1, FUBP3, FUCA2, FUNDC1, FUOM, FURIN, FUS, FUT3, FUT8,
FUZ, FXN, FXR1, FXR2, FXYD5, FYCO1, FYN, FYRD1, FYTTD1, FZD1, FZD4, FZD4-DT, FZD6, FZD8, FZR1, G2E3, G2E3-AS1, G2E3P1, G3BP1, G3BP1P1, G3BP2, G6PC2, G6PC3, G6PD, GAB1,
GAB3, GABARAP, GABARAPL1, GABARAPL2, GABBR1, GABPA, GABPB1, GABPB2, GABRA6, GACAT1, GADD45A, GADD45B, GADL1, GAK, GALE, GALK1, GALK2, GALNS, GALNT1, GALNT10, GALNT11, GALNT12, GALNT13, GALNT14, GALNT2,
GALNT3, GALNT4, GALNT6, GALNT7, GALNT7-DT, GALNT9, GALNTL5, GALT, GAMT, GANC, GAP43, GAPDH, GAPDHP34, GAPDHP51, GAPDHP55, GAPDHP56, GAPDHS, GAPVD1, GAR1-DT, GAREM1, GAREM2, GARIN3, GARIN3P1, GARIN5A, GARNL3,
GARRE1, GARS1, GART, GAS2L1, GAS2L3, GAS5, GAS6, GAS6-DT, GATA2, GATA6, GATA6-AS1, GATAD1, GATAD2A, GATAD2B, GATB, GATC, GATD1-DT, GATM, GBA1, GBA1LP, GBA2, GBE1, GBF1, GBP1, GBP3,
GBP5, GBX2, GCA, GCAT, GCATP1, GCC1, GCC2, GCC2-AS1, GCDH, GCH1, GCHFR, GCKR, GCLC, GCLM, GCN1, GCNT1P3, GCNT2, GCNT3, GCNT4, GCNT7, GCOM1, GCSAM, GCSHP5, GDA, GDAP1,
GDAP2, GDE1, GDF1, GDF15, GDF5, GDF9, GDI1, GDI2, GDNF, GDPD4, GDPD5, GDPGP1, GEM, GEMIN2, GEMIN4, GEMIN5, GEMIN6, GEMIN8, GEN1, GET1P1, GET4, GFAP, GFER, GFI1B, GFM1,
GFM2, GFOD1, GFOD2, GFPT1, GFPT2, GFUS, GGA1, GGA2, GGA3, GGACT, GGCTP1, GGCX, GGH, GGN, GGNBP2, GGPS1, GGT1, GGT7, GGTA2P, GH2, GHDC, GHET1, GHITM, GHR, GHRHR,
GHRLOS, GID4, GIGYF2, GIHCG, GIMAP6, GIN1, GINM1, GINS1, GINS2, GINS3, GINS4, GIPC1, GIPC2, GIPR, GIRGL, GIT1, GIT2, GJC1, GK, GK3, GK5, GKAP1, GLA, GLB1, GLB1L3,
GLCCI1, GLCE, GLDC, GLE1, GLG1, GLI1, GLI2, GLI3, GLI4, GLIDR, GLIPR1, GLIPR2, GLIS2, GLIS3, GLIS3-AS1, GLMN, GLO1, GLOD4, GLRA1, GLRA3, GLRB, GLRX, GLRX2, GLRX5, GLS,
GLT8D1, GLT8D2, GLTP, GLUD1, GLUD1P2, GLUD1P3, GLUL, GLULP1, GLYCTK, GLYR1, GM2A, GMCL1, GMDS, GMDS-DT, GMEB2, GMFB, GMFG, GMIP, GMNC, GMNN, GMPPA, GMPPB, GMPR2, GMPS, GNA11,
GNA12, GNA13, GNA15, GNA15-DT, GNAI1, GNAI2, GNAI3, GNAL, GNAO1, GNAS, GNAS-AS1, GNAT2, GNB1, GNB1-DT, GNB1L, GNB2, GNB3, GNB4, GNB5, GNE, GNG10, GNG12, GNG12-AS1, GNG13, GNG2,
GNG3, GNG4, GNG5, GNL1, GNL2, GNL3, GNL3L, GNLY, GNPAT, GNPDA1, GNPNAT1, GNPTAB, GNPTG, GNRHR2, GNS, GOLGA1, GOLGA2P10, GOLGA2P11, GOLGA3, GOLGA4, GOLGA5, GOLGA6L9, GOLGA7, GOLGA7B, GOLGA7B-DT,
GOLGA8B, GOLGB1, GOLIM4, GOLM2, GOLPH3, GOLPH3L, GOLT1B, GON4L, GON7, GOPC, GORAB, GORASP1, GORASP2, GOSR1, GOSR2, GOT1, GOT1-DT, GOT2, GP6, GPAA1, GPALPP1, GPAM, GPANK1, GPAT3, GPAT4,
GPATCH11, GPATCH2, GPATCH2L, GPATCH8, GPBAR1, GPBP1, GPBP1L1, GPC1, GPC2, GPC5, GPCPD1, GPD1, GPD1L, GPD2, GPER1, GPHN, GPHRA, GPI, GPN1, GPN2, GPN3, GPNMB, GPR107, GPR108, GPR132,
GPR135, GPR137, GPR137C, GPR146, GPR155, GPR156, GPR157, GPR158, GPR15LG, GPR160, GPR161, GPR171, GPR173, GPR176, GPR176-DT, GPR18, GPR180, GPR183, GPR19, GPR199P, GPR21, GPR25, GPR3, GPR33, GPR75-ASB3,
GPR85, GPR87, GPRC5A, GPRC5D-AS1, GPRIN1, GPS1, GPS2, GPSM2, GPSM3, GPT, GPT2, GPX1, GPX4, GPX5, GRAMD1A, GRAMD1B, GRAMD1C, GRAMD2A, GRAMD2B, GRAMD4, GRAMD4P8, GRASLND, GRB10, GRB14, GRB2,
GRB7, GREB1, GREB1L, GREB1L-DT, GREM1-AS1, GRHL1, GRHL2, GRHL3, GRHPR, GRIA1, GRIA2, GRID1, GRID1-AS2, GRIK5, GRIN1, GRINA, GRIP1, GRK1, GRK2, GRK3-AS1, GRK4, GRK5, GRK6, GRM1, GRM2,
GRM7, GRM7-AS3, GRN, GRPEL1, GRPEL2, GRSF1, GRWD1, GRXCR1, GRXCR2, GSAP, GSDMA, GSDMC, GSDMD, GSDME, GSE1, GSEC, GSG1L, GSK3A, GSK3B, GSK3B-DT, GSKIP, GSN, GSN-AS1, GSPT1, GSS,
GSTA4, GSTCD, GSTK1, GSTM3, GSTO1, GSTO2, GSTO3P, GSTP1, GSTZ1, GTF2A1, GTF2A1-AS1, GTF2A1L, GTF2A2, GTF2B, GTF2E1, GTF2E2, GTF2F1, GTF2F2, GTF2H1, GTF2H2C, GTF2H3, GTF2H4, GTF2H5, GTF2I, GTF2I-AS1,
GTF2IP12, GTF2IP15, GTF2IP3, GTF2IP4, GTF2IRD1, GTF2IRD1P1, GTF2IRD2B, GTF3A, GTF3AP2, GTF3C2, GTF3C2-AS2, GTF3C3, GTF3C4, GTF3C6P3, GTPBP1, GTPBP2, GTPBP3, GTPBP4, GTPBP6, GTPBP8, GTSE1, GTSE1-DT, GTSF1, GUCA1C, GUCD1,
GUCY1B2, GUCY2C, GUF1, GUK1, GULP1, GUSB, GUSBP1, GUSBP2, GVQW3, GXYLT1, GYG1, GYG2, GYG2P2, GYS1, GZF1, GZMK, GZMM, H1-9P, H2AC11, H2AC12, H2AC13, H2AC14, H2AC15, H2AC17, H2AC20,
H2AC21, H2AC25, H2AC2P, H2AC4, H2AC6, H2AC7, H2AC8, H2AZ2, H2AZ2-DT, H2BC11, H2BC12, H2BC13, H2BC14, H2BC15, H2BC17, H2BC21, H2BC26, H2BC2P, H2BC3, H2BC4, H2BC5, H2BC7, H2BC8, H2BC9, H3-3A,
H3-3B, H3-5, H3C11, H3C12, H3C9P, H3P1, H3P11, H3P15, H3P25, H3P30, H3P31, H3P33, H3P34, H3P36, H3P42, H3P7, H4C1, H4C16, H4C2, H4C3, H4C5, H4C8, H6PD, HACD1, HACD2,
HACD3, HACE1, HACL1, HACL2, HADH, HADHA, HADHAP1, HADHB, HAGH, HAGHL, HAL, HAMP, HAPSTR1, HARBI1, HARS1, HARS2, HAS3, HASPIN, HAT1, HAUS1, HAUS2, HAUS3, HAUS4, HAUS5-DT, HAUS6,
HAUS8, HAVCR2, HAX1, HBA1, HBE1, HBEGF, HBG2, HBP1, HBS1L, HCCS, HCFC1, HCFC2, HCFC2P1, HCG15, HCG18, HCG20, HCG25, HCG27, HCLS1, HCN2, HCP5, HDAC1, HDAC10, HDAC2, HDAC3,
HDAC4, HDAC4-AS1, HDAC5, HDAC6, HDAC7, HDAC9, HDC, HDDC2, HDDC3, HDGF, HDGFL2, HDGFL3, HDHD2, HDIP1, HDLBP, HDX, HEATR1, HEATR5A, HEATR5A-DT, HEATR5B, HEATR6, HEBP1, HEBP2, HEBP2P1, HECA,
HECTD1, HECTD2, HECTD4, HECW1, HECW2, HECW2-AS1, HEG1, HEIH, HELB, HELLS, HELQ, HELZ, HELZ2, HEMGN, HEMK1, HEMK2, HENMT1, HERC1, HERC2, HERC2P9, HERC3, HERC4, HERC5, HERC6, HERPUD1,
HERPUD2, HERPUD2-AS1, HES4, HES6, HESX1, HEXA, HEXA-AS1, HEXB, HEXD, HEXIM1, HEXIM2, HEXIM2-AS2, HEY1, HEY2-AS1, HFM1, HGD, HGH1, HGS, HHAT, HHEX, HHIP, HHIP-AS1, HHIPL2, HIBADH, HIBCH,
HIC1, HIF1A, HIF1A-AS3, HIF1AN, HIF1AP1, HIF3A, HIGD1A, HIGD1AP8, HIGD1C, HIKESHI, HIKESHIP2, HILPDA, HILPDA-AS1, HINFP, HINT1, HINT2, HIP1R, HIPK1, HIPK1-AS1, HIPK3, HIRA, HIRIP3, HISLA, HIST1H3B, HIST1H3C,
HIST2H2AA3, HIST2H2AA4, HIVEP1, HIVEP2, HIVEP3, HJURP, HJV, HK1, HK2, HK2-DT, HKDC1, HLA-DMA, HLA-DMB, HLCS, HLCS-AS1, HLMR1, HLTF, HLTF-AS1, HM13, HM13-AS1, HMBOX1, HMBS, HMCES, HMG20A, HMG20B,
HMGA1, HMGA2, HMGA2-AS1, HMGB1, HMGB1P19, HMGB1P31, HMGB1P35, HMGB1P49, HMGB1P50, HMGB2, HMGB3, HMGB3P14, HMGB3P21, HMGB3P22, HMGB3P28, HMGB3P29, HMGCR, HMGCS1, HMGCS2, HMGN1, HMGN1P10, HMGN1P12, HMGN1P15, HMGN1P16, HMGN1P17,
HMGN1P33, HMGN1P8, HMGN1P9, HMGN2, HMGN2P26, HMGN3, HMGN4, HMGN5, HMGXB3, HMGXB4, HMMR, HMOX2, HMSD, HNRNPA0, HNRNPA1, HNRNPA1L2, HNRNPA1P19, HNRNPA1P23, HNRNPA1P29, HNRNPA1P64, HNRNPA2B1, HNRNPA3, HNRNPA3P14, HNRNPA3P15, HNRNPA3P7,
HNRNPA3P9, HNRNPAB, HNRNPC, HNRNPD, HNRNPDL, HNRNPF, HNRNPH1, HNRNPH3, HNRNPK, HNRNPL, HNRNPLL, HNRNPM, HNRNPMP1, HNRNPR, HNRNPU, HNRNPUL1, HNRNPUL2, HNRNPUL2-BSCL2, HOATZ, HOMER1, HOMER2, HOMEZ, HOOK1, HOOK2, HOOK3,
HORMAD1, HOTAIRM1, HOXA-AS3, HOXA1, HOXA10, HOXA13, HOXA4, HOXA9, HOXB-AS1, HOXB-AS3, HOXB2, HOXB3, HOXB6, HOXB7, HOXB9, HOXC-AS1, HOXC-AS2, HOXC10, HOXC4, HOXC6, HOXC9, HOXD1, HOXD10, HOXD11, HOXD8,
HOXD9, HP, HP1BP3, HPCA, HPCAL1, HPF1, HPRT1, HPS1, HPS3, HPS4, HPS5, HPSE, HPSE2, HRAS, HRCT1, HRG, HRH1, HRH4, HROB, HS1BP3, HS2ST1, HS3ST3A1, HS3ST3B1, HS3ST5, HS6ST3,
HSBP1, HSBP1L1, HSCB, HSD11B1, HSD11B1-AS1, HSD11B1L, HSD17B1, HSD17B1-AS1, HSD17B11, HSD17B12, HSD17B1P1, HSD17B3, HSD17B4, HSD17B6, HSD17B7, HSD17B7P2, HSD52, HSDL1, HSDL2, HSF1, HSF2BP, HSF5, HSH2D, HSP90AA1, HSP90AB1,
HSP90B1, HSP90B2P, HSPA12A, HSPA13, HSPA14, HSPA1A, HSPA1B, HSPA1L, HSPA2, HSPA2-AS1, HSPA4, HSPA4L, HSPA5, HSPA5-DT, HSPA6, HSPA8, HSPA8P15, HSPA9, HSPB6, HSPB9, HSPBAP1, HSPBP1, HSPD1, HSPD1P7, HSPE1,
HSPE1-MOB4, HSPE1P26, HSPE1P27, HSPH1, HTATIP2, HTD2, HTR1D, HTR2A, HTR5A, HTR7, HTR7P1, HTRA1, HTRA2, HTT, HTT-AS, HUS1, HUWE1, HYAL3, HYCC2, HYI, HYI-AS1, HYKK, HYLS1, HYOU1, HYPK,
IAH1, IAPP, IARS1, IARS2, IBA57, IBA57-DT, IBTK, ICA1, ICA1L, ICAM2, ICAM4-AS1, ICAM5, ICE1, ICE2, ICMT-DT, ID1, ID2, ID2-AS1, ID3, IDE, IDH1, IDH1-AS1, IDH3A, IDH3B, IDI1,
IDI2-AS1, IDS, IDUA, IER5, IFFO1, IFFO2, IFI16, IFI27L1, IFI30, IFI35, IFI44L, IFI6, IFIH1, IFIT1, IFIT3, IFIT5, IFITM2, IFITM3, IFNA1, IFNA11P, IFNA13, IFNA6, IFNAR1, IFNAR2, IFNNP,
IFNWP19, IFRD1, IFRD2, IFT122, IFT140, IFT20, IFT25, IFT38, IFT43, IFT46, IFT52, IFT54, IFT56, IFT57, IFT70B, IFT74, IFT74-AS1, IFT80, IFT81, IFT88, IFTAP, IGBP1, IGDCC4, IGF1, IGF1R,
IGF2BP1, IGF2BP2, IGF2BP2-AS1, IGF2BP3, IGF2R, IGFBP3, IGFBP6, IGFBP7, IGFBP7-AS1, IGFL2, IGFL4, IGFN1, IGHA1, IGHD4-17, IGHMBP2, IGHV1-14, IGHV1-46, IGHV1-58, IGHV2-26, IGHV3-23, IGHV3-25, IGHV3-29, IGHV3-32, IGHV3-35, IGHV3-36,
IGHV3-6, IGHV4-55, IGHV7-27, IGHVII-22-1, IGHVII-30-1, IGHVII-30-21, IGHVII-43-1, IGHVII-44-2, IGHVIII-25-1, IGHVIII-47-1, IGHVIII-5-1, IGKC, IGKV1-12, IGKV1D-43, IGKV2D-40, IGKV3-7, IGKV6D-41, IGLV1-47, IGLV10-54, IGLV2-28, IGLV2-33, IGLV4-60, IGLV4-69, IGLV5-37, IGLV5-45,
IGLV6-57, IGSF10, IGSF11, IGSF11-AS1, IGSF3, IGSF9B, IK, IKBIP, IKBKG, IKZF1, IKZF2, IKZF4, IL10RB, IL11, IL11RA, IL12A, IL12A-AS1, IL17D, IL17RD, IL18, IL18R1, IL1B, IL1R1, IL1R2, IL1RAP,
IL1RN, IL20, IL20RB, IL21R, IL23A, IL23R, IL24, IL31RA, IL32, IL34, IL38, IL4I1, IL5, IL5RA, IL6ST, IL6ST-DT, IL7, IL7R, IL9, ILDR1, ILF2, ILF2P1, ILF3, ILF3-DT, ILK,
ILKAP, ILRUN, IMMP1L, IMMP2L, IMMT, IMP3, IMP4, IMPA1, IMPA2, IMPACT, IMPDH1, IMPDH1P10, IMPDH2, INAFM1, INAFM2, INAVA, INCA1, INCENP, INF2, ING1, ING2, ING3, ING4, ING5, INHA,
INHBE, INIP, INKA1, INKA2, INKA2-AS1, INO80, INO80B, INO80B-WBP1, INO80C, INO80D, INO80E, INPP1, INPP4A, INPP5A, INPP5B, INPP5D, INPP5E, INPP5F, INPP5K, INPPL1, INSC, INSIG1, INSIG2, INSL6, INSM2,
INSR, INSYN2B, INTS1, INTS10, INTS11, INTS12, INTS13, INTS14, INTS15, INTS2, INTS3, INTS4, INTS5, INTS6, INTS6-AS1, INTS6L-AS1, INTS6P1, INTS7, INTS8, INTS9, INTU, INVS, IP6K1, IP6K2, IPCEF1,
IPMK, IPO11, IPO13, IPO4, IPO5, IPO7, IPO8, IPO8P1, IPO9, IPO9-AS1, IPPK, IQANK1, IQCA1-AS1, IQCB1, IQCE, IQCF3, IQCH, IQCH-AS1, IQCJ, IQCJ-SCHIP1, IQCK-AS1, IQCN, IQGAP1, IQGAP2, IQSEC1,
IQSEC3, IQUB, IRAG1, IRAG2, IRAK1, IRAK2, IRAK4, IREB2, IRF1, IRF2, IRF2-DT, IRF2BP1, IRF2BP2, IRF3, IRF5P1, IRF7, IRF8, IRF9, IRGQ, IRS1, IRS2, IRX1, IRX2, IRX3, ISCA1,
ISCA2, ISCU, ISG15, ISG20, ISG20L2, ISLR2, ISOC1, ISOC2, IST1, ISY1, ISY1-RAB43, ISYNA1, ITCH, ITFG1, ITFG2, ITFG2-AS1, ITGA1, ITGA10, ITGA2, ITGA2B, ITGA3, ITGA4, ITGA5, ITGA6, ITGA7,
ITGA8, ITGA9, ITGA9-AS1, ITGAE, ITGAEP1, ITGAV, ITGB1, ITGB1-DT, ITGB1BP1, ITGB1BP2, ITGB2, ITGB2-AS1, ITGB3, ITGB3BP, ITGB5, ITGB7, ITGB8, ITGB8-AS1, ITGBL1, ITIH2, ITIH4, ITK, ITM2B, ITM2C, ITPK1,
ITPKA, ITPKB, ITPKC, ITPR1, ITPR1-DT, ITPR2, ITPRID1, ITPRID2, ITPRIP, ITPRIPL2, ITSN1, ITSN2, IVD, IVNS1ABP, IWS1, IZUMO3, IZUMO4, JADE1, JADE2, JADE3, JAG1, JAGN1, JAK1, JAK2, JAKMIP2,
JAKMIP3, JAM3, JARID2, JARID2-AS1, JAZF1, JCAD, JHY, JKAMP, JMJD1C, JMJD1C-AS1, JMJD4, JMJD6, JMJD8, JMY, JOSD1, JPH1, JPH4, JPT1, JPT2, JPX, JRK, JRKL, JSRP1, JTB, JTB-DT,
JTBP1, JUN, JUNB, JUND, JUP, KALRN, KANK1, KANK1-AS1, KANK2, KANSL1, KANSL1-AS1, KANSL1L, KANSL2, KANSL3, KANTR, KARS1, KASH5, KAT14, KAT2A, KAT2B, KAT5, KAT6A, KAT6B, KAT7, KAT8,
KATNA1, KATNAL1, KATNAL2, KATNB1, KATNBL1, KATNBL1P1, KATNIP, KAZALD1, KAZALD1-DT, KBTBD11-AS1, KBTBD11-OT1, KBTBD2, KBTBD3, KBTBD4, KBTBD6-DT, KBTBD7, KBTBD8, KCMF1, KCNAB1, KCNAB1-AS2, KCNAB2, KCNB1, KCNC4, KCND3-IT1, KCNE4,
KCNG1, KCNG3, KCNH1, KCNH3, KCNH5, KCNH7, KCNIP1-AS1, KCNIP2, KCNIP2-AS1, KCNIP3, KCNJ1, KCNJ12, KCNJ13, KCNJ15, KCNJ16, KCNJ2-AS1, KCNK1, KCNMA1, KCNMA1-AS1, KCNMB2, KCNMB4, KCNN2, KCNN4, KCNQ1OT1, KCNQ2,
KCNS3, KCNV1, KCTD1, KCTD10, KCTD11, KCTD15, KCTD16, KCTD18, KCTD2, KCTD20, KCTD21, KCTD21-AS1, KCTD3, KCTD4, KCTD5, KCTD6, KCTD7, KCTD9, KDELR1, KDELR2, KDELR3, KDM1A, KDM1B, KDM2A, KDM2B,
KDM3A, KDM3B, KDM4A, KDM4B, KDM4C, KDM4D, KDM5A, KDM5B, KDM5C, KDM6A, KDM6B, KDM7A, KDM7A-DT, KDM8, KDSR, KDSR-DT, KEAP1, KGD4, KHDC1, KHDC1-AS1, KHDC4, KHDRBS1, KHDRBS3, KHK, KHNYN,
KHSRP, KIAA0232, KIAA0319, KIAA0319L, KIAA0408, KIAA0513, KIAA0586, KIAA0753, KIAA0825, KIAA0930, KIAA1143, KIAA1143P2, KIAA1191, KIAA1191P1, KIAA1217, KIAA1328, KIAA1328P1, KIAA1586, KIAA1671, KIAA1755, KIAA1958, KIAA2012-AS1, KIAA2013, KIAA2013P1, KICS2,
KIDINS220, KIF11, KIF13A, KIF14, KIF15, KIF16B, KIF17, KIF18A, KIF18B, KIF1A, KIF1B, KIF20A, KIF20B, KIF21A, KIF23, KIF23-AS1, KIF27, KIF2A, KIF2C, KIF3A, KIF3B, KIF5B, KIF9, KIFBP, KIFC1,
KIFC2, KIFC3, KIN, KIR2DL4, KIR3DL2, KIRREL3, KIZ, KLB, KLC1, KLC2, KLC3, KLC4, KLF10, KLF11, KLF13, KLF14, KLF16, KLF2, KLF2-DT, KLF3, KLF4P1, KLF5, KLF6, KLF7, KLHDC10,
KLHDC2, KLHDC4, KLHDC8B, KLHDC9, KLHL10, KLHL11, KLHL13, KLHL17, KLHL18, KLHL2, KLHL20, KLHL21, KLHL22, KLHL24, KLHL25P1, KLHL26, KLHL27, KLHL28, KLHL29, KLHL3, KLHL32, KLHL35, KLHL36, KLHL40, KLHL41,
KLHL42, KLHL5, KLHL7, KLK7, KLRC1, KLRD1, KLRG1, KLRK1, KMT2A, KMT2B, KMT2C, KMT2D, KMT2E, KMT5A, KMT5B, KMT5C, KNDC1, KNL1, KNOP1P2, KNSTRN, KNTC1, KPNA1, KPNA2, KPNA3, KPNA4,
KPNA5, KPNA6, KPNA7, KPNB1, KPNB1-DT, KPTN, KRABD1, KRABD2, KRABD3, KRAS, KREMEN1, KREMEN2, KRIT1, KRR1, KRT10, KRT10-AS1, KRT15, KRT16P4, KRT18, KRT18P24, KRT18P3, KRT18P35, KRT18P39, KRT18P52, KRT18P55,
KRT18P56, KRT18P59, KRT20, KRT222, KRT223P, KRT25, KRT26, KRT27, KRT5, KRT6C, KRT7, KRT8, KRT80, KRT86, KRT8P12, KRT8P15, KRT8P52, KRTAP12-2, KRTAP19-3, KRTAP19-5, KRTAP2-1, KRTAP2-3, KRTAP2-4, KRTAP20-4, KRTAP22-1,
KRTAP4-11, KRTAP4-12, KRTAP4-16, KRTAP4-6, KRTAP4-7, KRTAP4-8, KRTAP5-14P, KRTAP5-AS1, KRTAP6-2, KRTAP9-1, KRTAP9-10P, KRTAP9-3, KRTAP9-4, KRTAP9-6, KRTAP9-8, KRTAP9-9, KRTCAP2, KRTDAP, KSR1, KTN1, KTN1-AS1, KXD1, KYAT1, KYAT3, L2HGDH,
L3HYPDH, L3MBTL3, L3MBTL4, LACC1, LACTB, LACTB2, LACTB2-AS1, LAD1, LAG3, LAGE3, LAMA1, LAMA3, LAMA4, LAMA5, LAMB1, LAMB2, LAMB3, LAMB4, LAMC1, LAMC1-AS1, LAMP1, LAMP2, LAMP5, LAMTOR1, LAMTOR2,
LAMTOR3, LAMTOR4, LAMTOR5, LAMTOR5-AS1, LANCL2, LAPTM4A, LAPTM4B, LARP1, LARP1B, LARP1BP2, LARP4, LARP4B, LARP4B-DT, LARP6, LARP7, LARP7P1, LARP7P4, LARS1, LARS2, LASP1, LASP1NB, LAT2, LATS1, LATS2, LAYN,
LBHD1, LBR, LBX2, LBX2-AS1, LCA5, LCA5L, LCAT, LCDR, LCE2C, LCIIAR, LCK, LCLAT1, LCMT1, LCMT2, LCN12, LCN1P1, LCOR, LCORL, LCP1, LCT, LCTL, LDAH, LDB1, LDHA, LDHB,
LDHBP1, LDLR, LDLRAP1, LEAP2, LECT2, LEF1, LEKR1, LEMD1, LEMD2, LEMD3, LENG1, LENG8, LENG8-AS1, LENG9, LEO1, LEPR, LEPROT, LERFS, LETM1, LETM2, LETMD1, LFNG, LGALS1, LGALS3, LGALS3BP,
LGALS8, LGALS8-AS1, LGALS9C, LGALSL, LGI1, LGR4, LGR4-AS1, LGR5, LHFPL2, LHFPL6, LHX1, LHX3, LIAS, LIAT1, LIF, LIF-AS1, LIF-AS2, LIFR, LIFR-AS1, LIG1, LIG3, LIG4, LILRB1, LIMA1, LIMCH1,
LIMD1, LIMD2, LIME1, LIMS1, LIMS1-AS1, LIN28B, LIN28B-AS1, LIN37, LIN52, LIN54, LIN7B, LIN7C, LIN9, LINC-PINT, LINC-ROR, LINC00163, LINC00174, LINC00216, LINC00237, LINC00240, LINC00251, LINC00261, LINC00304, LINC00327, LINC00328-2P,
LINC00330, LINC00334, LINC00339, LINC00343, LINC00345, LINC00351, LINC00426, LINC00442, LINC00452, LINC00457, LINC00466, LINC00471, LINC00472, LINC00474, LINC00486, LINC00513, LINC00517, LINC00520, LINC00536, LINC00550, LINC00552, LINC00554, LINC00560, LINC00561, LINC00564,
LINC00578, LINC00604, LINC00607, LINC00635, LINC00636, LINC00640, LINC00641, LINC00648, LINC00652, LINC00658, LINC00659, LINC00662, LINC00667, LINC00670, LINC00676, LINC00690, LINC00692, LINC00837, LINC00838, LINC00839, LINC00847, LINC00853, LINC00880, LINC00881, LINC00886,
LINC00898, LINC00910, LINC00917, LINC00921, LINC00933, LINC00937, LINC00941, LINC00967, LINC00968, LINC00972, LINC00993, LINC00994, LINC01003, LINC01007, LINC01010, LINC01011, LINC01013, LINC01020, LINC01029, LINC01036, LINC01038, LINC01040, LINC01089, LINC01090, LINC01091,
LINC01095, LINC01098, LINC01104, LINC01107, LINC01108, LINC01109, LINC01115, LINC01116, LINC01117, LINC01121, LINC01126, LINC01128, LINC01132, LINC01134, LINC01145, LINC01163, LINC01176, LINC01180, LINC01191, LINC01192, LINC01194, LINC01198, LINC01206, LINC01209, LINC01227,
LINC01231, LINC01234, LINC01235, LINC01252, LINC01256, LINC01260, LINC01267, LINC01270, LINC01275, LINC01291, LINC01299, LINC01303, LINC01307, LINC01317, LINC01322, LINC01332, LINC01339, LINC01348, LINC01356, LINC01359, LINC01363, LINC01376, LINC01393, LINC01399, LINC01409,
LINC01410, LINC01426, LINC01431, LINC01433, LINC01444, LINC01465, LINC01470, LINC01482, LINC01483, LINC01485, LINC01497, LINC01500, LINC01503, LINC01518, LINC01537, LINC01549, LINC01558, LINC01569, LINC01572, LINC01586, LINC01600, LINC01605, LINC01607, LINC01619, LINC01623,
LINC01635, LINC01637, LINC01641, LINC01671, LINC01720, LINC01730, LINC01734, LINC01743, LINC01762, LINC01770, LINC01775, LINC01777, LINC01778, LINC01783, LINC01788, LINC01794, LINC01800, LINC01805, LINC01807, LINC01817, LINC01827, LINC01833, LINC01844, LINC01873, LINC01874,
LINC01880, LINC01888, LINC01890, LINC01891, LINC01898, LINC01903, LINC01904, LINC01910, LINC01946, LINC01947, LINC01950, LINC01951, LINC01957, LINC01962, LINC01963, LINC01970, LINC01980, LINC01990, LINC02008, LINC02009, LINC02010, LINC02017, LINC02018, LINC02024, LINC02025,
LINC02026, LINC02028, LINC02035, LINC02042, LINC02043, LINC02048, LINC02055, LINC02067, LINC02068, LINC02076, LINC02090, LINC02093, LINC02097, LINC02098, LINC02107, LINC02112, LINC02142, LINC02149, LINC02150, LINC02154, LINC02160, LINC02166, LINC02173, LINC02199, LINC02200,
LINC02202, LINC02205, LINC02210, LINC02210-CRHR1, LINC02213, LINC02215, LINC02217, LINC02218, LINC02223, LINC02226, LINC02235, LINC02236, LINC02241, LINC02244, LINC02251, LINC02270, LINC02281, LINC02284, LINC02288, LINC02310, LINC02328, LINC02339, LINC02343, LINC02345, LINC02356,
LINC02361, LINC02367, LINC02371, LINC02372, LINC02404, LINC02418, LINC02444, LINC02453, LINC02454, LINC02458, LINC02475, LINC02482, LINC02506, LINC02522, LINC02526, LINC02532, LINC02577, LINC02593, LINC02607, LINC02609, LINC02612, LINC02613, LINC02614, LINC02615, LINC02624,
LINC02631, LINC02639, LINC02653, LINC02662, LINC02693, LINC02709, LINC02716, LINC02719, LINC02721, LINC02722, LINC02739, LINC02742, LINC02762, LINC02774, LINC02790, LINC02798, LINC02839, LINC02845, LINC02846, LINC02863, LINC02870, LINC02889, LINC02900, LINC02901, LINC02908,
LINC02909, LINC02912, LINC02914, LINC02944, LINC02965, LINC02980, LINC02984, LINC02985, LINC02987, LINC02997, LINC03002, LINC03009, LINC03011, LINC03013, LINC03014, LINC03015, LINC03016, LINC03018, LINC03033, LINC03040, LINC03041, LINC03057, LINC03064, LINC03065, LINC03082,
LINC03100, LINC03126, LINC03133, LINC03140, LINC03143, LINC03146, LINC03199, LINGO1, LINS1, LIPA, LIPC, LIPF, LIPM, LIPT1, LIPT2, LITAF, LIX1L-AS1, LLPH, LLPH-DT, LMAN1, LMAN1L, LMAN2, LMAN2L, LMBR1, LMBR1L,
LMBRD1, LMBRD2, LMCD1, LMF1, LMF2, LMLN, LMNA, LMNB1, LMNB1-DT, LMNB2, LMNTD2, LMO3, LMO4, LMO7, LMO7-AS1, LMOD1, LMOD2, LMOD3, LMTK2, LMTK3, LMX1A, LNC-LBCS, LNCARSR, LNCMB1, LNCOC1,
LNP1, LNPEP, LNPK, LNX1, LNX1-AS1, LNX2, LOC100128362, LOC100128548, LOC100128833, LOC100128939, LOC100129527, LOC100129734, LOC100129923, LOC100130268, LOC100130748, LOC100130861, LOC100131041, LOC100131425, LOC100131465, LOC100131496, LOC100132669, LOC100132834, LOC100132977, LOC100133127, LOC100287148,
LOC100287290, LOC100287355, LOC100287808, LOC100287840, LOC100287856, LOC100288208, LOC100288637, LOC100288763, LOC100289037, LOC100289230, LOC100289479, LOC100418885, LOC100418959, LOC100419046, LOC100419073, LOC100419293, LOC100419318, LOC100419319, LOC100419503, LOC100419515, LOC100419562, LOC100419654, LOC100419679, LOC100419685, LOC100419700,
LOC100419806, LOC100419839, LOC100419928, LOC100420011, LOC100420066, LOC100420214, LOC100420424, LOC100420531, LOC100420572, LOC100420583, LOC100420765, LOC100420839, LOC100420864, LOC100420880, LOC100420899, LOC100420981, LOC100420990, LOC100421009, LOC100421202, LOC100421257, LOC100421402, LOC100421465, LOC100421787, LOC100421868, LOC100422013,
LOC100422225, LOC100422274, LOC100422300, LOC100422398, LOC100422399, LOC100422441, LOC100422493, LOC100422513, LOC100422526, LOC100422548, LOC100422687, LOC100505942, LOC100506235, LOC100506474, LOC100506551, LOC100506911, LOC100507250, LOC100507562, LOC100533631, LOC100533653, LOC100533677, LOC100652758, LOC100996437, LOC100996660, LOC101926907,
LOC101927018, LOC101927040, LOC101927141, LOC101927269, LOC101927377, LOC101927413, LOC101927434, LOC101927468, LOC101927557, LOC101927588, LOC101927657, LOC101927661, LOC101927687, LOC101927702, LOC101927769, LOC101927793, LOC101927845, LOC101927896, LOC101927908, LOC101927948, LOC101927993, LOC101928053, LOC101928093, LOC101928188, LOC101928295,
LOC101928446, LOC101928475, LOC101928532, LOC101928622, LOC101928782, LOC101928893, LOC101928924, LOC101929104, LOC101929270, LOC101929308, LOC101929372, LOC101929413, LOC101929494, LOC101929566, LOC101929609, LOC101929698, LOC101930276, LOC102467226, LOC102546299, LOC102606466, LOC102723324, LOC102723413, LOC102723604, LOC102723690, LOC102723708,
LOC102723786, LOC102723838, LOC102724087, LOC102724159, LOC102724446, LOC102724479, LOC102724849, LOC102724877, LOC105274304, LOC105369147, LOC105369167, LOC105369187, LOC105369736, LOC105369908, LOC105370047, LOC105370061, LOC105370169, LOC105370460, LOC105370532, LOC105370670, LOC105370792, LOC105370802, LOC105370829, LOC105370921, LOC105370947

Factor: SSRP1 (structure specific recognition protein 1)
